# photoreceptor R3 precursor cell

Organism: Drosophila melanogaster
Source: Alliance of Genome Resources curated wild-type expression

Immature neuron of the eye disc that will develop into a photoreceptor cell R3 of the adult eye. It forms during the first mitotic wave and is part of the ommatidial precursor cluster from the early stage.

Genes expressed here (3):
- pnt (pointed): (third instar larval stage, in situ reporter) PMID:33253156
- psq (pipsqueak): (third instar larval stage, in situ reporter) PMID:18291359
- salm (spalt major): (pupal stage, in situ reporter) PMID:26952983; (prepupal stage, in situ reporter) PMID:26952983; 1 more

Identifier: FBbt:00048005
Parent terms: is a eye photoreceptor precursor cell
